# nuclear receptor-mediated bile acid signaling pathway

Organism: Macaca mulatta
Source: Gene Ontology annotations
Aspect: biological process
Evidence codes: IEA electronic annotation

A nuclear receptor-mediated signaling pathway initiated by a bile acid binding to an intracellular receptor of the nuclear receptor protein family, and ending with regulation of a downstream cellular process, e.g. transcription.

Genes annotated directly (2):
- NR1H4 (nuclear receptor subfamily 1 group H member 4): involved in, IEA
- VDR (vitamin D receptor): involved in, IEA

Identifier: GO:0038185
Synonyms: farnesoid X receptor signaling pathway; FXR signaling pathway; intracellular bile acid receptor signaling pathway
Parent terms: is a bile acid signaling pathway; is a nuclear receptor-mediated signaling pathway
